galactosylceramidase activity
Xenopus laevis, Gene Ontology annotations

Catalysis of the reaction: D-galactosyl-N-acylsphingosine + H2O = D-galactose + N-acylsphingosine.

Identifier: GO:0004336
Parent terms: is a glycosylceramidase activity
Aspect: molecular function
Evidence codes: IEA electronic annotation; ISS sequence or structural similarity

Genes annotated directly (1):
- galc.L (galactosylceramidase L homeolog): enables, IEA; ISS

Genes annotated directly: enables, IEA (4):
gba1.L gba2.S gba3.L lctl.L
